NSC-753575
Homo sapiens, DGIdb

Targets (16):
- TUBB (tubulin beta class I): DTC
- TUBA1C (tubulin alpha 1c): DTC
- TUBB2B (tubulin beta 2B class IIb): DTC
- TUBA3C (tubulin alpha 3c): DTC
- TUBA3D (tubulin alpha 3d): DTC
- TUBB6 (tubulin beta 6 class V): DTC
- TUBA1A (tubulin alpha 1a): DTC
- TUBB1 (tubulin beta 1 class VI): DTC
- TUBB2A (tubulin beta 2A class IIa): DTC
- TUBB8 (tubulin beta 8 class VIII): DTC
- TUBA3E (tubulin alpha 3e): DTC
- TUBB3 (tubulin beta 3 class III): DTC
- TUBA4A (tubulin alpha 4a): DTC
- TUBB4B (tubulin beta 4B class IVb): DTC
- TUBA1B (tubulin alpha 1b): DTC
- TUBB4A (tubulin beta 4A class IVa): DTC
